Relations of Homo sapiens PMPCA in curated interaction databases, through Pathway Commons

PMPCA interacts with AARS2 (BioGRID) [PMID 32877691]; ABCB7 (BioGRID) [PMID 32877691]; ABHD10 (BioGRID) [PMID 31536960, 32877691]; ACAD9 (BioGRID) [PMID 32877691]; ACADVL (BioGRID) [PMID 32877691]; ACAT1 (BioGRID) [PMID 32877691]; ACOT1 (BioGRID) [PMID 32877691]; ACOT2 (BioGRID) [PMID 32877691]; ACP6 (BioGRID) [PMID 27499296]; AFG3L2 (BioGRID) [PMID 32877691]; AIFM1 (IntAct/BioGRID) [PMID 29568061]; AK4 (BioGRID) [PMID 32877691]; ALAS1 (BioGRID) [PMID 32877691]; ALDH2 (BioGRID) [PMID 32877691]; ALDH4A1 (BioGRID) [PMID 31536960, 32877691]; ANGEL2 (BioGRID) [PMID 32877691]; ANXA1 (BioGRID) [PMID 31536960]; ANXA5 (BioGRID) [PMID 31536960]; APOOL (BioGRID) [PMID 27499296]; ATAD3A (BioGRID) [PMID 32877691]; ATAD3B (BioGRID) [PMID 32877691]; ATP5F1A (BioGRID) [PMID 27499296]; ATP5F1B (BioGRID) [PMID 32877691]; ATP5F1D (BioGRID) [PMID 32877691]; ATP5IF1 (BioGRID) [PMID 32877691].
PMPCA interacts with ATP5MF-PTCD1 (BioGRID) [PMID 32877691]; ATP5PB (BioGRID) [PMID 32877691]; ATP5PD (BioGRID) [PMID 32877691]; ATP5PF (BioGRID) [PMID 32877691]; ATP5PO (BioGRID) [PMID 32877691]; ATPAF1 (BioGRID) [PMID 32877691]; BCS1L (BioGRID) [PMID 32877691]; BIRC3 (BioGRID) [PMID 30948266]; BMPR2 (HPRD) [PMID 15188402]; BOLA1 (BioGRID) [PMID 27499296]; C15orf48 (BioGRID) [PMID 27499296]; CA5A (IntAct/BioGRID) [PMID 28514442]; CARS2 (BioGRID) [PMID 32877691]; CCDC69 (BioGRID) [PMID 28514442]; CCS (BioGRID) [PMID 31536960]; CDRT15 (BioGRID) [PMID 26186194]; CFTR (IntAct) [PMID 36012204]; CGB2 (IntAct/BioGRID) [PMID 28514442]; CHCHD1 (BioGRID) [PMID 27499296]; CHCHD2 (BioGRID) [PMID 27499296]; CISD3 (BioGRID) [PMID 27499296]; CLEC16A (BioGRID) [PMID 36538041]; CLIC4 (BioGRID) [PMID 31536960]; CLPP (BioGRID) [PMID 31056398, 32628020, 32877691]; CLPX (BioGRID) [PMID 32877691].
PMPCA interacts with CLUH (IntAct/BioGRID) [PMID 28514442, 33961781]; COA7 (BioGRID) [PMID 31536960]; COPS2 (BioGRID) [PMID 22939629]; COQ10A (BioGRID) [PMID 27499296]; COQ5 (BioGRID) [PMID 32877691]; COQ6 (BioGRID) [PMID 27499296]; COQ7 (BioGRID) [PMID 27499296]; COQ8A (IntAct/BioGRID) [PMID 27499296, 32707033]; COQ8B (BioGRID) [PMID 27499296]; COQ9 (BioGRID) [PMID 27499296]; COX4I1 (BioGRID) [PMID 31536960, 32877691]; COX5A (BioGRID) [PMID 31536960, 32877691]; COX8A (BioGRID) [PMID 34079125]; CREG1 (BioGRID) [PMID 31536960]; CRYZ (BioGRID) [PMID 31536960]; CS (BioGRID) [PMID 32877691]; CTSB (BioGRID) [PMID 31536960]; CUL3 (BioGRID) [PMID 35563538]; DAP3 (BioGRID) [PMID 32877691]; DBT (BioGRID) [PMID 32877691]; DEFB1 (IntAct/BioGRID) [PMID 28514442]; DES (BioGRID) [PMID 33961781]; DHRS4 (BioGRID) [PMID 27499296]; DHTKD1 (BioGRID) [PMID 32877691]; DHX30 (BioGRID) [PMID 32877691].
PMPCA interacts with DIABLO (BioGRID) [PMID 32877691]; DIAPH2 (BioGRID) [PMID 31536960]; DLAT (BioGRID) [PMID 32877691]; DLST (BioGRID) [PMID 32877691]; DNAJC8 (BioGRID) [PMID 33957083, 33961781]; DUSP26 (BioGRID) [PMID 28675297]; ECHS1 (BioGRID) [PMID 32877691]; ECI2 (BioGRID) [PMID 32877691]; ECSIT (BioGRID) [PMID 32877691]; ELAC2 (BioGRID) [PMID 32877691]; ENG (IntAct/BioGRID) [PMID 31540324]; ERAL1 (BioGRID) [PMID 32877691]; ETFA (BioGRID) [PMID 32877691]; ETFB (BioGRID) [PMID 32877691]; ETHE1 (BioGRID) [PMID 31536960]; FASTKD2 (BioGRID) [PMID 32877691]; FASTKD5 (BioGRID) [PMID 32877691]; FBXO32 (BioGRID) [PMID 33462405]; FECH (BioGRID) [PMID 32877691]; FKBP4 (BioGRID) [PMID 31536960]; FLAD1 (BioGRID) [PMID 32877691]; FMC1 (BioGRID) [PMID 27499296, 32877691]; FOXRED1 (BioGRID) [PMID 25678554]; FXN (BioGRID) [PMID 31536960]; GAA (BioGRID) [PMID 26344197].
PMPCA interacts with GADD45GIP1 (BioGRID) [PMID 32877691]; GARS1 (BioGRID) [PMID 32877691]; GATB (BioGRID) [PMID 32877691]; GATC (BioGRID) [PMID 32877691]; GATD3 (BioGRID) [PMID 31536960, 32877691]; GCDH (BioGRID) [PMID 32877691]; GFM1 (BioGRID) [PMID 32877691]; GHITM (IntAct/BioGRID) [PMID 28514442]; GLRX5 (BioGRID) [PMID 31536960]; GLS (BioGRID) [PMID 32877691]; GLUD1 (BioGRID) [PMID 32877691]; GMPS (BioGRID) [PMID 31536960]; GRHPR (BioGRID) [PMID 31536960]; GRPEL1 (BioGRID) [PMID 32877691]; GRSF1 (BioGRID) [PMID 32877691]; GSTO1 (BioGRID) [PMID 31536960]; GSTP1 (BioGRID) [PMID 31536960]; GTPBP10 (BioGRID) [PMID 32877691]; GUF1 (BioGRID) [PMID 32877691]; GUK1 (BioGRID) [PMID 31536960]; H1-1 (IntAct/BioGRID) [PMID 30021884, 33961781]; HADH (BioGRID) [PMID 31536960, 32877691]; HADHA (BioGRID) [PMID 32877691]; HDHD5 (BioGRID) [PMID 27499296]; HINT2 (BioGRID) [PMID 32877691].
PMPCA interacts with HLTF (IntAct/BioGRID) [PMID 28514442, 33961781]; HNRNPAB (BioGRID) [PMID 32877691]; HNRNPDL (BioGRID) [PMID 32877691]; HNRNPL (BioGRID) [PMID 32877691]; HNRNPR (BioGRID) [PMID 32877691]; HSD17B10 (BioGRID) [PMID 32877691]; HSDL2 (BioGRID) [PMID 32877691]; HSPD1 (IntAct/BioGRID) [PMID 29568061, 32877691]; HSPE1 (BioGRID) [PMID 32877691]; IARS2 (BioGRID) [PMID 32877691]; IBA57 (BioGRID) [PMID 32877691]; IDH2 (BioGRID) [PMID 31536960]; IVD (BioGRID) [PMID 27499296, 32877691]; KGD4 (BioGRID) [PMID 32877691]; KIF14 (BioGRID) [PMID 31586073]; KRT86 (BioGRID) [PMID 33961781]; KRTAP13-2 (BioGRID) [PMID 33961781]; LACTB2 (BioGRID) [PMID 31536960]; LAP3 (BioGRID) [PMID 31536960]; LARS2 (BioGRID) [PMID 32877691]; LETM1 (BioGRID) [PMID 32877691]; LINC01554 (BioGRID) [PMID 30809309]; LONP1 (BioGRID) [PMID 32877691]; LRPPRC (BioGRID) [PMID 32877691]; LRRK2 (IntAct) [PMID 31046837].
PMPCA interacts with LYRM1 (BioGRID) [PMID 27499296]; LYRM4 (BioGRID) [PMID 27499296, 32877691]; MAGIX (IntAct/BioGRID) [PMID 26186194, 28514442]; MAIP1 (BioGRID) [PMID 27499296]; MALSU1 (BioGRID) [PMID 32877691]; MARK2 (IntAct/BioGRID) [PMID 19615732]; MCCC2 (BioGRID) [PMID 27499296]; MDH2 (BioGRID) [PMID 32877691]; ME2 (BioGRID) [PMID 32877691]; MEI1 (BioGRID) [PMID 33961781]; METTL14 (IntAct/BioGRID) [PMID 29507755]; METTL15 (BioGRID) [PMID 32877691]; METTL17 (BioGRID) [PMID 32877691]; MGME1 (BioGRID) [PMID 32877691]; MGST3 (IntAct) [PMID 29568061]; MINPP1 (BioGRID) [PMID 31536960]; MMAB (BioGRID) [PMID 32877691, 33961781]; MPST (BioGRID) [PMID 31536960]; MRM1 (BioGRID) [PMID 29568061]; MRM3 (IntAct/BioGRID) [PMID 28514442, 32877691, 33961781]; MRPL1 (BioGRID) [PMID 32877691]; MRPL10 (BioGRID) [PMID 32877691]; MRPL12 (BioGRID) [PMID 32877691]; MRPL13 (BioGRID) [PMID 32877691]; MRPL14 (BioGRID) [PMID 32877691].
PMPCA interacts with MRPL15 (BioGRID) [PMID 32877691]; MRPL16 (BioGRID) [PMID 32877691]; MRPL17 (BioGRID) [PMID 32877691]; MRPL18 (BioGRID) [PMID 32877691]; MRPL19 (BioGRID) [PMID 32877691]; MRPL2 (BioGRID) [PMID 32877691]; MRPL20 (BioGRID) [PMID 32877691]; MRPL21 (BioGRID) [PMID 32877691]; MRPL22 (BioGRID) [PMID 32877691]; MRPL23 (BioGRID) [PMID 32877691]; MRPL24 (BioGRID) [PMID 32877691]; MRPL27 (BioGRID) [PMID 32877691]; MRPL28 (BioGRID) [PMID 32877691]; MRPL3 (BioGRID) [PMID 32877691]; MRPL30 (BioGRID) [PMID 32877691]; MRPL32 (BioGRID) [PMID 32877691]; MRPL37 (BioGRID) [PMID 32877691]; MRPL38 (BioGRID) [PMID 32877691]; MRPL39 (BioGRID) [PMID 32877691]; MRPL4 (BioGRID) [PMID 32877691]; MRPL40 (BioGRID) [PMID 32877691]; MRPL41 (BioGRID) [PMID 32877691]; MRPL42 (BioGRID) [PMID 32877691]; MRPL43 (BioGRID) [PMID 32877691]; MRPL44 (BioGRID) [PMID 32877691].
PMPCA interacts with MRPL45 (BioGRID) [PMID 32877691]; MRPL46 (BioGRID) [PMID 32877691]; MRPL47 (BioGRID) [PMID 32877691]; MRPL48 (BioGRID) [PMID 32877691]; MRPL49 (BioGRID) [PMID 32877691]; MRPL50 (BioGRID) [PMID 32877691]; MRPL52 (BioGRID) [PMID 32877691]; MRPL53 (BioGRID) [PMID 32877691]; MRPL55 (BioGRID) [PMID 32877691]; MRPL58 (IntAct/BioGRID) [PMID 20186120, 32877691]; MRPL9 (BioGRID) [PMID 32877691]; MRPS10 (BioGRID) [PMID 32877691]; MRPS14 (BioGRID) [PMID 32877691]; MRPS16 (BioGRID) [PMID 32877691]; MRPS17 (BioGRID) [PMID 32877691]; MRPS18A (BioGRID) [PMID 32877691]; MRPS18B (BioGRID) [PMID 32877691]; MRPS18C (BioGRID) [PMID 32877691]; MRPS2 (BioGRID) [PMID 32877691]; MRPS22 (BioGRID) [PMID 32877691]; MRPS23 (BioGRID) [PMID 32877691]; MRPS24 (BioGRID) [PMID 32877691]; MRPS25 (BioGRID) [PMID 32877691]; MRPS26 (BioGRID) [PMID 32877691]; MRPS27 (BioGRID) [PMID 32877691].
PMPCA interacts with MRPS28 (BioGRID) [PMID 32877691]; MRPS30 (IntAct/BioGRID) [PMID 26186194, 28514442, 32877691]; MRPS31 (BioGRID) [PMID 32877691]; MRPS33 (BioGRID) [PMID 32877691]; MRPS34 (BioGRID) [PMID 32877691]; MRPS35 (BioGRID) [PMID 32877691]; MRPS5 (BioGRID) [PMID 32877691]; MRPS6 (BioGRID) [PMID 32877691]; MRPS7 (BioGRID) [PMID 32877691]; MRPS9 (BioGRID) [PMID 32877691]; MRRF (BioGRID) [PMID 32877691]; MT-CO2 (BioGRID) [PMID 32877691]; MTERF3 (BioGRID) [PMID 32877691]; MTG1 (BioGRID) [PMID 32877691]; MTG2 (IntAct/BioGRID) [PMID 28514442, 32877691]; MTIF2 (BioGRID) [PMID 32877691]; MTM1 (BioGRID) [PMID 35831314]; MTNAP1 (BioGRID) [PMID 32877691]; MTPN (BioGRID) [PMID 31536960]; MTRES1 (BioGRID) [PMID 27499296, 32877691]; MTRF1 (BioGRID) [PMID 32877691]; MTRF1L (BioGRID) [PMID 32877691]; NAXE (BioGRID) [PMID 31536960]; NDUFA12 (BioGRID) [PMID 32877691]; NDUFA2 (BioGRID) [PMID 32877691].
PMPCA interacts with NDUFA5 (BioGRID) [PMID 32877691]; NDUFA6 (BioGRID) [PMID 32877691]; NDUFA7 (BioGRID) [PMID 32877691]; NDUFA9 (BioGRID) [PMID 32877691]; NDUFAF1 (BioGRID) [PMID 32877691]; NDUFAF2 (BioGRID) [PMID 32877691]; NDUFAF3 (BioGRID) [PMID 32877691]; NDUFAF4 (BioGRID) [PMID 27499296, 32877691]; NDUFAF5 (BioGRID) [PMID 32877691]; NDUFAF8 (BioGRID) [PMID 27499296]; NDUFS1 (BioGRID) [PMID 32877691]; NDUFS2 (BioGRID) [PMID 32877691]; NDUFS3 (BioGRID) [PMID 27499296, 32877691]; NDUFS4 (BioGRID) [PMID 32877691]; NDUFS6 (BioGRID) [PMID 32877691]; NDUFS7 (BioGRID) [PMID 32877691]; NDUFS8 (BioGRID) [PMID 32877691]; NDUFV1 (BioGRID) [PMID 32877691]; NDUFV2 (BioGRID) [PMID 32877691]; NDUFV3 (BioGRID) [PMID 32877691]; NFS1 (BioGRID) [PMID 32877691]; NIPSNAP1 (BioGRID) [PMID 32877691]; NIT1 (BioGRID) [PMID 27499296]; NME4 (BioGRID) [PMID 27499296, 32877691]; NNT (BioGRID) [PMID 32877691].
PMPCA interacts with NPPA (IntAct/BioGRID) [PMID 28514442, 33961781]; NT5DC2 (BioGRID) [PMID 32877691]; NUBPL (BioGRID) [PMID 32877691]; NUDT19 (BioGRID) [PMID 32877691]; NUDT8 (IntAct/BioGRID) [PMID 28514442, 32877691, 33961781]; OAT (BioGRID) [PMID 31536960, 32877691]; ODAPH (IntAct/BioGRID) [PMID 28514442, 33961781]; OGDH (BioGRID) [PMID 32877691]; OGT (BioGRID) [PMID 32994395]; OXA1L (BioGRID) [PMID 32877691]; OXCT1 (BioGRID) [PMID 32877691]; PABPN1L (BioGRID) [PMID 33961781]; PAK4 (IntAct/BioGRID) [PMID 32707033]; PAK5 (BioGRID) [PMID 27499296]; PAM16 (BioGRID) [PMID 32877691]; PDE12 (BioGRID) [PMID 32877691]; PDHA1 (BioGRID) [PMID 32877691]; PDHB (BioGRID) [PMID 32877691]; PDHX (BioGRID) [PMID 32877691]; PDK1 (IntAct/BioGRID) [PMID 29568061, 32877691]; PDK2 (BioGRID) [PMID 32877691]; PDK3 (BioGRID) [PMID 32877691]; PDP1 (IntAct/BioGRID) [PMID 27880917]; PDPR (BioGRID) [PMID 32877691]; PHB1 (BioGRID) [PMID 32877691].
PMPCA interacts with PHB2 (BioGRID) [PMID 32877691]; PLEKHA4 (BioGRID) [PMID 31091453]; PMPCB (IntAct/BioGRID/HPRD) [PMID 10942759, 26344197, 28514442, 31536960, 32877691, 33961781]; PNPLA8 (BioGRID) [PMID 32877691]; PNPT1 (BioGRID) [PMID 26344197, 32877691]; POGLUT3 (BioGRID) [PMID 31536960]; POLDIP2 (BioGRID) [PMID 32877691]; POLG (BioGRID) [PMID 32877691]; POLRMT (BioGRID) [PMID 32877691]; PPA1 (BioGRID) [PMID 31536960]; PPIF (BioGRID) [PMID 32877691]; PPM1K (BioGRID) [PMID 27499296]; PRDX2 (BioGRID) [PMID 31536960]; PRDX3 (BioGRID) [PMID 32877691]; PRDX6 (BioGRID) [PMID 31536960]; PREPL (BioGRID) [PMID 27499296, 32877691]; PRKN (BioGRID) [PMID 35256949, 35509820]; PTCD3 (BioGRID) [PMID 32877691]; PTPN7 (BioGRID) [PMID 27432908, 28675297]; PTPN9 (BioGRID) [PMID 27432908]; PYCR1 (BioGRID) [PMID 32877691]; PYCR2 (BioGRID) [PMID 32877691]; QRSL1 (BioGRID) [PMID 32877691]; RBMX (BioGRID) [PMID 32877691]; RCC1L (BioGRID) [PMID 27499296].
PMPCA interacts with RECQL4 (BioGRID) [PMID 29229926]; RHOG (BioGRID) [PMID 31871319]; RPUSD2 (IntAct/BioGRID) [PMID 28514442, 33961781]; RTN4IP1 (BioGRID) [PMID 32877691]; SDHA (BioGRID) [PMID 32877691]; SDHAF3 (BioGRID) [PMID 27499296, 32877691]; SDHAF4 (BioGRID) [PMID 27499296]; SHMT2 (BioGRID) [PMID 32877691]; SIRT4 (IntAct) [PMID 25525879]; SKIC2 (BIND/BioGRID) [PMID 15231747]; SLC25A12 (BioGRID) [PMID 32877691]; SLC30A9 (BioGRID) [PMID 32877691]; SLIRP (BioGRID) [PMID 32877691]; SPATA20 (BioGRID) [PMID 27499296]; SPINK2 (IntAct/BioGRID) [PMID 28514442, 33961781]; SPR (BioGRID) [PMID 31536960]; SPRYD4 (BioGRID) [PMID 27499296]; STOML2 (BioGRID) [PMID 32877691]; SUCLA2 (BioGRID) [PMID 31536960, 32877691]; SUCLG1 (BioGRID) [PMID 31536960]; SUCLG2 (BioGRID) [PMID 31536960]; SUGCT (BioGRID) [PMID 27499296]; SUPV3L1 (BioGRID) [PMID 32877691]; TACO1 (BioGRID) [PMID 32877691]; TBCA (BioGRID) [PMID 31536960].
PMPCA interacts with TBCK (IntAct/BioGRID) [PMID 32707033]; TEFM (BioGRID) [PMID 32877691]; TEX101 (IntAct/BioGRID) [PMID 30097533]; TFAM (BioGRID) [PMID 32877691]; THEM4 (BioGRID) [PMID 32877691]; THG1L (BioGRID) [PMID 32877691]; TIMM44 (BioGRID) [PMID 32877691]; TMEM132E-DT (BioGRID) [PMID 26186194]; TPI1 (BioGRID) [PMID 31536960]; TRIM67 (BioGRID) [PMID 36215168]; TRMT10C (BioGRID) [PMID 32877691]; TRMT61B (IntAct/BioGRID) [PMID 29568061, 32877691]; TRUB2 (BioGRID) [PMID 32877691]; TSFM (BioGRID) [PMID 32877691]; TUFM (BioGRID) [PMID 32877691]; TWNK (BioGRID) [PMID 32877691]; TXNDC12 (BioGRID) [PMID 31536960]; TXNRD2 (BioGRID) [PMID 31536960]; UNC13D (BioGRID) [PMID 35831314]; UQCC1 (BioGRID) [PMID 32877691]; UQCC2 (BioGRID) [PMID 32877691]; UQCRC1 (BioGRID) [PMID 26344197]; VARS2 (BioGRID) [PMID 32877691]; VWA8 (BioGRID) [PMID 32877691]; ZNF76 (IntAct/BioGRID) [PMID 32296183].
PMPCA interacts with ZRANB1 (BioGRID) [PMID 35944360].
PMPCA is affected by zinc(2+) (IntAct) [PMID 14681455, 32443488].
PMPCA is in a complex with PMPCB (IntAct) [PMID 14681455, 32443488].